Relations of Homo sapiens NPR1 in MSigDB transcription factor motif sets, through Pathway Commons

NPR1 has its expression controlled by KAT2B; TCF3.